# Erythroblasts in Adrenal

Organism: Homo sapiens
Source: Enrichr library Descartes Cell Types and Tissue 2021
Set type: marker genes of a cell type
Resource: https://descartes.brotmanbaty.org/bbi/human-gene-expression-during-development/

Genes (106):
PPME1, SLC25A21, ST6GALNAC1, DYRK3, PIGQ, PRG2, SPECC1, SPTA1, ABCB5, CTSE, DPF3, IBA57, SPMAP2L, GYPE, PTH2R, SLC22A16, YPEL4, IL40, PHOSPHO1, GYPA, HEMGN, EPB42, ART4, RHCE, TDH,
EIF5AP2, CAT, MARCHF8, GYPB, HECTD4, SOX6, ALAD, GALNT5, RHD, KRT1, HDC, PKLR, HBBP1, H2AC14, CD46P1, TRAK2, HBG2, HBQ1, RNF123, SMCO3, GLRX5, ACKR1, TSPO2, SELENBP1, U3,
RFESD, HBE1, SPTB, KLF1, XPO7, ANK1, SEC14L4, SLC14A1, HBA1, TENT5C, TLCD4, MIR144, AHSP, DHRS13, ITLN1, CA1, SLC22A4, HBB, SLC25A39, TFR2, SLC25A37, PRSS51, NARF, HBA2, RNF224,
ARG1, TMCC2, CPOX, TRIM10, E2F2, ACSL6, FAM178B, KRT13, ABCC13, CDK15, Y RNA, ANKRD61, ERMAP, BLVRB, GCLC, ABCB10, FAM167A-AS1, HBM, IFIT1B, PPOX, HBG1, RSAD2, ESPN, SLC4A1, TSPAN5,
HBZ, EPB41, ALAS2, FECH, TPSB2, TPSAB1
